Gene list: DNA modification
Species: Homo sapiens
Database: Harmonizome dataset GO Biological Process Annotations 2025
Description: The covalent alteration of one or more nucleotide sites in DNA, resulting in a change in its properties. (Gene Ontology, GO_0006304)
Link: http://amigo.geneontology.org/amigo/term/GO:0006304
Set type: biological process
Association: gene-biological process associations from curated gene annotations
Measurement: association by literature curation

Genes (18):
EXOSC3, EXOSC4, EXOSC5, EXOSC6, MBD4, MPG, MUTYH, NEIL1, NEIL2, NEIL3, NTHL1, OGG1, PARP1, PARP2, PARP3, SMUG1, TDG, UNG
